# RP4-714D9.2

Organism: Homo sapiens
Source: miEAA, NPInter mature

microRNAs (1):
hsa-miR-106a-3p
